Organism: Gallus gallus
Source: Gene Ontology annotations
Aspect: biological process
Evidence codes: IBA biological aspect of ancestor; IEA electronic annotation

Genes annotated directly (1):
- THBS1 (thrombospondin 1): involved in, IBA; IEA

Genes annotated directly: involved in, IBA (4):
CAV1 CAV2 LECT1 TNMD

Genes annotated directly: involved in, IEA (8):
- A0A8V0ZCF9
- ATOH8 (atonal bHLH transcription factor 8)
- GHRL (ghrelin/obestatin prepropeptide)
- KRIT1 (KRIT1, ankyrin repeat containing)
- RGCC (regulator of cell cycle)
- STAT1 (signal transducer and activator of transcription 1)
- SULF1 (sulfatase 1)
- VASH1 (vasohibin 1)

Further genes annotated to more specific terms (6):
DLL4, FLT1, MMRN2, PDCD10, MEF2C, NGFR

GO term: negative regulation of endothelial cell proliferation
Any process that stops, prevents, or reduces the rate or extent of endothelial cell proliferation.
Identifier: GO:0001937
Synonyms: down regulation of endothelial cell proliferation; down-regulation of endothelial cell proliferation; downregulation of endothelial cell proliferation
Parent terms: is a regulation of endothelial cell proliferation; is a negative regulation of epithelial cell proliferation
Regulates: negatively regulates endothelial cell proliferation
Child terms with annotated genes: negative regulation of blood vessel endothelial cell proliferation involved in sprouting angiogenesis (5); negative regulation of vascular endothelial cell proliferation (2)
